Nicolaides-Baraitser syndrome
Xenopus tropicalis, Alliance of Genome Resources disease annotations

A syndrome that is characterized by severely impaired intellectual development, early-onset seizures, short stature, dysmorphic facial features, and sparse hair and that has material basis in heterozygous mutation in the SMARCA2 gene on chromosome 9p24.

Identifier: DOID:0081441
Synonyms: intellectual disability-sparse hair-brachydactyly syndrome; NBS; NCBRS; sparse hair and mental retardation; sparse hair-impaired intellectual development syndrome
Parent terms: is a autosomal dominant disease; is a intellectual disability; is a syndrome; is a hypotrichosis; is a Congenital Foot Deformities; is a Facies
Evidence codes: IEA electronic annotation

Associated genes (2):
- smarca2 (SWI/SNF related BAF chromatin remodeling complex subunit ATPase 2): implicated via orthology, IEA based on SMARCA2 (Hsa), brm (Dme)
- smarca4 (SWI/SNF related BAF chromatin remodeling complex subunit ATPase 4): implicated via orthology, IEA based on brm (Dme)
